Disease: axial spondylometaphyseal dysplasia
Species: Rattus norvegicus
Database: Rat Genome Database disease ontology annotations
Description: A spondylometaphyseal dysplasia characterized by postnatal growth failure, metaphyseal changes of truncal-juxtatruncal bones, and retinal abnormalities that has material basis in homozygous or compound heterozygous mutation in the CFAP410 gene on chromosome 21q22.3.
Identifier: DOID:0112299
Synonyms: SMDAX; SMD, axial; spondylometaphyseal dysplasia, axial
Parent terms: is a autosomal recessive disease; is a spondylometaphyseal dysplasia
Evidence codes: ISO sequence orthology

Genes annotated directly (1):
- Cfap410 (cilia and flagella associated protein 410): ISO from OMIM; ISO from ClinVar PMID:23105016
